central nervous system myelin maintenance
Homo sapiens, Gene Ontology annotations

The process in which the structure and material content of mature central nervous system myelin is kept in a functional state.

Identifier: GO:0032286
Synonyms: central nervous system myelin sheath maintenance; myelin maintenance in central nervous system
Parent terms: is a myelin maintenance; part of central nervous system myelination
Aspect: biological process
Evidence codes: IBA biological aspect of ancestor; IMP mutant phenotype; ISS sequence or structural similarity

Genes annotated directly (5):
- FA2H (fatty acid 2-hydroxylase): involved in, IBA
- MIR26A1 (microRNA 26a-1): involved in, ISS (occurs in spinal cord; part of negative regulation of neuroinflammatory response) PMID:25362566
- MYRF (myelin regulatory factor): involved in, ISS; IBA
- CLU (clusterin): involved in, IMP (occurs in white matter) PMID:21543606
- PTEN (phosphatase and tensin homolog): involved in, ISS
